# rhabdoid cancer

Organism: Mus musculus
Source: Alliance of Genome Resources disease annotations
Evidence codes: IEA electronic annotation

A childhood kidney neoplasm that is located in the kidney, liver, muscle, heart, lung, soft tissues, skin and central nervous system.

Associated genes (2):
- Myc (Myc proto-oncogene, bHLH transcription factor): marker via orthology, IEA based on MYC (Hsa)
- Smarcb1 (SWI/SNF related BAF chromatin remodeling complex subunit B1): marker via orthology, IEA based on SMARCB1 (Hsa) | implicated via orthology, IEA based on SMARCB1 (Hsa), Snr1 (Dme)

Further genes annotated to more specific terms (1):
Gpc3

Identifier: DOID:3672
Synonyms: malignant rhabdoid tumour; rhabdoid sarcoma; rhabdoid tumor; rhabdoid tumors
Parent terms: is a childhood kidney cancer; is a Complex and Mixed Neoplasms
Child terms with annotated genes: atypical teratoid rhabdoid tumor (2)
